PD183400
Homo sapiens, Probes & Drugs

Targets (4):
- ADORA2A (adenosine A2a receptor): cellular pActivity 6.14
- ADORA2B (adenosine A2b receptor): cellular pActivity 5.34
- ADORA3 (adenosine A3 receptor): cellular pActivity 4.7
- ADORA1 (adenosine A1 receptor): cellular pActivity 5.08
